GO term: GTP biosynthetic process
Species: Arabidopsis thaliana
Database: Gene Ontology annotations
Description: The chemical reactions and pathways resulting in the formation of GTP, guanosine triphosphate.
Identifier: GO:0006183
Synonyms: GTP anabolism; GTP biosynthesis; GTP formation; GTP synthesis
Parent terms: is a nucleoside triphosphate biosynthetic process; is a purine ribonucleotide biosynthetic process; is a purine ribonucleoside triphosphate biosynthetic process; is a GTP metabolic process
Aspect: biological process
Evidence codes: IBA biological aspect of ancestor; IEA electronic annotation

Genes annotated directly (2):
- AT1G16350 (Aldolase-type TIM barrel family protein): involved in, IBA
- AT1G79470 (Aldolase-type TIM barrel family protein): involved in, IBA

Genes annotated directly: involved in, IEA (6):
- AT1G17410 (Nucleoside diphosphate kinase family protein)
- AT4G23895 (Pleckstrin homology (PH) domain-containing protein)
- AT4G23900 (Nucleoside diphosphate kinase family protein)
- NDPK1 (nucleoside diphosphate kinase)
- NDPK2 (nucleoside diphosphate kinase 2)
- NDPK3 (nucleoside diphosphate kinase 3)
